HPSE (Homo sapiens): relations recorded in curated interaction databases

HPSE interacts with BAG2 (IntAct/BioGRID) [PMID 30833792]; BAG5 (IntAct/BioGRID) [PMID 30833792]; C1QTNF7 (BioGRID) [PMID 33961781]; C1orf54 (BioGRID) [PMID 33961781]; CCL3 (BioGRID) [PMID 33961781]; CCR1 (BioGRID) [PMID 33961781]; CLIC1 (IntAct/BioGRID) [PMID 30833792]; DNAJA1 (IntAct/BioGRID) [PMID 30833792]; DNAJA2 (IntAct/BioGRID) [PMID 30833792]; DNAJA4 (IntAct/BioGRID) [PMID 28514442, 33961781]; DNAJB1 (IntAct/BioGRID) [PMID 30833792]; DNAJC7 (IntAct/BioGRID) [PMID 30833792]; ERBB2 (IntAct/BioGRID) [PMID 26496610]; FBXO2 (BioGRID) [PMID 33961781]; FBXO7 (IntAct/BioGRID) [PMID 26496610]; GGH (BioGRID) [PMID 33961781]; H2BC9 (IntAct/BioGRID) [PMID 30021884]; HSP90AB2P (IntAct/BioGRID) [PMID 30833792]; HSPA2 (IntAct/BioGRID) [PMID 30833792]; HSPA4 (IntAct/BioGRID) [PMID 30833792]; HSPH1 (IntAct/BioGRID) [PMID 30833792]; KIF14 (BioGRID) [PMID 31586073]; KIF20A (BioGRID) [PMID 31586073]; MAPRE1 (IntAct) [PMID 26496610]; MFAP4 (BioGRID) [PMID 33961781].
HPSE interacts with NIPSNAP1 (IntAct/BioGRID) [PMID 26496610]; NR2C2 (BioGRID) [PMID 33961781]; OR2A4 (BioGRID) [PMID 33961781]; OS9 (IntAct/BioGRID) [PMID 28514442, 33961781]; PDGFRA (BioGRID) [PMID 33961781]; PSMB3 (IntAct/BioGRID) [PMID 30833792]; RBCK1 (BioGRID) [PMID 35831314]; RC3H2 (BioGRID) [PMID 33961781]; RETREG2 (IntAct/BioGRID) [PMID 26496610]; SCGB2A1 (BioGRID) [PMID 33961781]; SCGB2A2 (IntAct/BioGRID) [PMID 28514442, 33961781]; SHBG (HPRD) [PMID 15862967]; SSUH2 (BioGRID) [PMID 33961781]; STIP1 (IntAct/BioGRID) [PMID 30833792]; STUB1 (IntAct/BioGRID) [PMID 30833792]; STX17 (BioGRID) [PMID 33961781]; SUN2 (IntAct/BioGRID) [PMID 30833792]; TEFM (BioGRID) [PMID 33961781]; TUBB8 (BioGRID) [PMID 33961781].